PD245995
Homo sapiens, Probes & Drugs

Targets (4):
- ALDH1A1 (aldehyde dehydrogenase 1 family member A1): biochemical pActivity 4.6
- ALOX15 (arachidonate 15-lipoxygenase): biochemical pActivity 4.7
- HPGD (15-hydroxyprostaglandin dehydrogenase): biochemical pActivity 4.5
- HSD17B10 (hydroxysteroid 17-beta dehydrogenase 10): biochemical pActivity 5.2
